endoplasmic reticulum-plasma membrane tethering
Homo sapiens, miEAA, miRPathDB GO Biological process mature

microRNAs (2):
- hsa-miR-193b-3p
- hsa-miR-3654
